ZNF474 (zinc finger protein 474)
Homo sapiens, ChEA3 tissue library, brain

Content: genes co-expressed with the factor in samples of this tissue

Co-expressed genes (300):
SIGLEC28P, PLAAT2, PRDX2P2, SNRPCP19, CACYBPP1, RP11-104C4.6, C1QTNF12, DRC2, RPL21P136, SOCS5P4, ZNF649, PHB1P20, AL022237.3, ANKFN1, MAPK15, IREB2, TEX29, ANKRD66, CBX1P3, TMSB4XP2, CROCC2, RP11-481E4.1, TEKT1, RPL36AP45, USP32P2,
AC074338.4, DRC1, ZBBX, DNAI2, CYS1, FOXJ1, RPL21P12, CFAP126, CFAP157, UFM1, VWA3A, RPS15AP38, GPR143YP, SNTB2, SPAG6, CNNM4, BIVM-ERCC5, RTL9, CIMAP3, RP3-405J10.2, PCDHGA9, RP11-674I16.1, AC004893.10, FAM216B, GSTA3,
MRM1, LSM3P5, ZNF587B, ARMC3, CAPSL, CFAP99, SH3BGRL, LRRC71, PRR29, LAMP2, PRKD1, ADM5, DYNLT5, CFAP57, RP11-401E5.2, GTF2F2P1, MAP3K19, RP11-20L24.1, GAS2L2, RP11-79P5.10, CDC20B, RSPH1, CFAP43, APTX, PLTP,
TFAP2D, ELOCP21, LRRC46, MLANA, SULF1, PDZRN3, CFAP61, RAP2C, CFAP52, SEMA5A, SAXO4, MCIDAS, CFAP45, CCNO, RPS3AP41, ZMYND10, DEUP1, SP110, SPAG8, COMMD2, DNAH12, MRPS14, CD164L2, AAK1, IL10RB,
CDKN2C, C1QTNF8, SPAG17, NOP9, CFAP77, CLIC6, SMC5, SEPTIN2, PBXIP1, ZBED6, SPATA18, LTB4R2, ADAM9, C6, CIMIP1, LONRF1, DRC3, RASIP1, CFAP65, EEPD1, PIK3CB, WDR38, PTGFRN, RP3-426I6.2, AKAP8P1,
CTNNA1, PPIAL4C, SARDH, N4BP2, CETN2, SLC13A4, RP11-467J12.4, FAM81B, CFAP70, RSPH4A, GMNC, MGAT5, AL121578.5, GPR20, COL2A1, RPS3AP39, WLS, DDAH1, CTD-2587H24.4, CTC-287O8.1, DRC9, DOCK1, SLC4A5, ALMS1, CFAP263,
RP11-492M23.2, ABCA1, USP18, CCDC146, RSBN1, DNAAF3, RP11-406H23.5, CIMAP1B, BBS1, SPON1, C7orf57, STPG4, CTD-2311B13.10, RAB10, PCDHGB7, OR12D2, METTL25, MORN5, RP11-50D9.1, CFAP47, CTC-448F2.6, RP11-582E3.5, SLC44A2, MYO6, TMEM47,
CFAP90, RNF40, LAMB2, ARSJ, FOLR1, ADAMTS15, GNA13, DNAH9, DNAI1, TEKT4, FREM1, CFAP100, CLXN, C3orf70, DKK2, MTRES1, AKAP14, ZNF592, CDO1, VASH1, TADA1, NBPF11, RUFY2, RPS3AP35, AP000295.9,
DNAAF1, AGR3, FSTL1, CICP2, DNER, CTC-454I21.3, C5orf15, GPR137C, CPXM1, COL4A5, RSPH10B, GSTM2, ROPN1L, RP11-384K6.6, ISM2, SRIP2, GTF3C3, COPB1, RP11-118H4.1, RP11-531F16.3, DEMA1, BTF3L4P2, SLC7A6, LIPG, SDCBP,
TMEM231, GARIN5B, RP11-569D9.5, CCDC40, GPHN, STAT3, TWF1, SEMA4G, EOGT, NLGN4Y, ODAD1, PRMT3, RPL7P12, RP11-174C7.3, USP43, ADAMTS3, ENO4, RP1-127B20.4, ITGB8, MINDY1, CTNNB1, ABHD15, LRP10, RAB31, TCEA1,
CIMIP2B, SUCLG2, CANX, RP4-775D17.1, AC009120.3, MEST, CYREN, RP11-421N8.1, WBP2NL, CEACAM16, FAT1, LRRC23, SCARB2, EVPL, SCGB2B2, NOXO1, UBA3, ASAH1, RAP1A, RSPH10B2, EIF3FP3, CTC-441N14.4, RTL6, TMBIM6, DFFB,
RP11-343H5.4, CYP2C9, TRPM3, DRC7, SULF2, COL4A6, SLC43A2, TFRC, LBR, TDRD7, ATAD1, HCFC2, PRMT5, NOTCH2, MAGED2, LETMD1, GANAB, SIGLEC9, RBM12, DNALI1, RGL2, GOLGA8J, GOLM2, PPIAP21, MST1R
